# trypsinogen activation

Organism: Canis lupus familiaris
Source: Gene Ontology annotations
Aspect: biological process
Evidence codes: IEA electronic annotation

The proteolytic processing of trypsinogen to the active form, trypsin.

Genes annotated directly (1):
- CUZD1 (CUB and zona pellucida like domains 1): involved in, IEA

Identifier: GO:0032023
Synonyms: cleavage of trypsinogen to trypsin
Parent terms: is a zymogen activation
